# keratinizing squamous cell carcinoma

Organism: Homo sapiens
Source: Harmonizome dataset DISEASES Text-mining Gene-Disease Association Evidence Scores
Set type: disease
Association: gene-disease associations from automated text-mining of biomedical literature
Measurement: association by text-mining

A squamous cell carcinoma that presents as single, isolated cells with bizzare cytoplasmic shapes, intense cytoplasmic eosinophilia, and intensely hyperchromatic, angular nuclei in a background of necrotic and keratinous debris. (Human Disease Ontology, DOID_5521)

Genes (32):
- ANKK1 (ankyrin repeat and kinase domain containing 1)
- TP53 (tumor protein p53)
- KRT17 (keratin 17)
- KRT10 (keratin 10)
- CD247 (CD247 molecule)
- PDLIM7 (PDZ and LIM domain 7)
- CDKN2A (cyclin dependent kinase inhibitor 2A)
- INHA (inhibin subunit alpha)
- KRT20 (keratin 20)
- CSH1 (chorionic somatomammotropin hormone 1)
- KITLG (KIT ligand)
- CSH2 (chorionic somatomammotropin hormone 2)
- SDC1 (syndecan 1)
- BIRC5 (baculoviral IAP repeat containing 5)
- KRT18 (keratin 18)
- IVL (involucrin)
- CD5 (CD5 molecule)
- CDX2 (caudal type homeobox 2)
- CBLIF (cobalamin binding intrinsic factor)
- H2AX (H2A.X variant histone)
- KRT14 (keratin 14)
- KRT8 (keratin 8)
- MKI67 (marker of proliferation Ki-67)
- NKX2-1 (NK2 homeobox 1)
- TG (thyroglobulin)
- CDH1 (cadherin 1)
- PCNA (proliferating cell nuclear antigen)
- CCNB1 (cyclin B1)
- KRT5 (keratin 5)
- TERT (telomerase reverse transcriptase)
- BCL2 (BCL2 apoptosis regulator)
- PTHLH (parathyroid hormone like hormone)
